PMC8172581-42003 2021 2167 MOESM7 ESM.xlsx-upregulated Genes-1570 Genes Are Up-Regulated By IFNg Adjusted P-Value 0 05 log2FoldChange 1 And Normalized Number 5
Homo sapiens, Enrichr library Rummagene signatures

Study: PMC8172581
Set type: gene sets mined from supplementary tables of open-access papers
Resource: https://rummagene.com/

Labelled up (1416):
A4GALT, AANAT, ABCA13, ABHD16A, ABLIM2, ABTB3, ACAN, ACE2, ACKR2, ACKR4, ACOD1, ACP3, ACP5, ACSL5, ACSS1, ADAM23, ADAMTS14, ADAMTS17, ADAMTS9, ADAMTSL3, ADAMTSL4, ADAP2, ADAR, ADGRE2, ADGRE5,
ADIPOR1, ADM, ADM2, ADPRS, ADRB2, ADSS1, AFDN, AHRR, AIM2, AK9, AKAP12, AKIRIN2, AKR1B10, AKR1B15, ALDH3B2, ALOX12B, ALOX15B, ALPK1, AMOTL2, AMPD3, ANGPTL4, ANK2, ANKRD22, ANKRD9, ANO4,
ANXA1, ANXA10, ANXA9, AP3D1, AP5B1, APOBEC3B, APOBEC3D, APOBEC3F, APOBEC3G, APOBEC3H, APOD, APOE, APOL1, APOL2, APOL3, APOL4, APOL6, AQP3, AQP5, AQP6, ARAP2, ARF3, ARHGAP20, ARHGAP25, ARHGAP27,
ARHGAP28, ARHGAP30, ARHGEF10L, ARHGEF37, ARHGEF5, ARID3B, ARID5B, ARL4D, ARL5B, ARPC5L, ART3, ASAP3, ASB2, ASCL2, ASS1, ATF3, ATG9B, ATOSB, ATP10A, ATP10B, ATP12A, ATP13A4, ATP6V0A4, ATP6V0D2, AVPI1,
AZIN2, B2M, B4GALNT3, BACH1, BAK1, BATF2, BBOX1, BBX, BCAR3, BCAS1, BCL2A1, BCL2L1, BCL2L14, BCL3, BCL6, BDKRB2, BHLHE40, BICDL2, BLNK, BLZF1, BMP2, BMP6, BMX, BNC1, BNIPL,
BPGM, BPIFC, BSPRY, BST2, BTG1, BZW1, C1QTNF7, C1R, C1S, C2, C2CD4A, C5AR2, C7, CA11, CA3, CADPS2, CALCOCO2, CALCRL, CALHM5, CALHM6, CAMK1D, CAMK2D, CAPN3, CAPN5, CAPNS2,
CARD11, CARD6, CARHSP1, CASP1, CASP4, CASP5, CASP7, CASP8, CASZ1, CATSPERB, CBR3, CCDC125, CCDC134, CCDC181, CCDC3, CCDC68, CCDC71L, CCDC85B, CCDC85C, CCDC88C, CCL2, CCL22, CCL5, CCNA1, CCNG2,
CCNL1, CCRL2, CCSER1, CD177, CD180, CD200, CD274, CD36, CD40, CD53, CD74, CD86, CDC42EP4, CDCP1, CDH1, CDH16, CDK18, CDK5R1, CDKN1A, CDKN2A, CDKN2B, CDYL2, CEACAM1, CEACAM21, CEACAM3,
CEACAM4, CEACAM5, CEACAM6, CEACAM7, CEBPA, CEBPB, CEBPD, CERS3, CES2, CFAP57, CFAP58, CFB, CFH, CFHR3, CFHR4, CFLAR, CHD5, CHI3L1, CHL1, CHMP1B, CHODL, CHRNA2, CHRNB4, CIART, CIITA,
CILP, CISH, CITED2, CITED4, CLCA1, CLCA2, CLCA4, CLDN1, CLDN23, CLDN4, CLDN7, CLEC5A, CLEC7A, CLGN, CLIC5, CLIP1, CLU, CMKLR2, CMPK2, CNDP2, CNFN, CNOT12, COBL, COL14A1, COL25A1,
COL3A1, COL8A2, COLEC10, COQ10B, CPA6, CPE, CPEB3, CPM, CRABP2, CRCT1, CREBRF, CREM, CRISP3, CRNN, CRYAB, CRYBG2, CRYM, CSF1, CSF2, CSRNP1, CSTA, CSTB, CTAGE1, CTAGE15, CTAGE4,
CTAGE6, CTAGE8, CTAGE9, CTNNA3, CTNNBL1, CTRL, CTSC, CTSL, CTSO, CTSS, CTSV, CTXND1, CWH43, CX3CL1, CXCL1, CXCL10, CXCL11, CXCL14, CXCL16, CXCL17, CXCL2, CXCL3, CXCL9, CXCR1, CXCR2,
CYB5R1, CYLD, CYP24A1, CYP2C18, CYP2C19, CYP2C9, CYP2E1, CYP4B1, CYP4F3, CYSRT1, CYTH1, DACT1, DAPL1, DBNDD1, DCUN1D3, DDR2, DDX23, DDX60, DEFB1, DENND1A, DENND1C, DENND2C, DGKG, DHRS2, DHRS9,
DHX58, DLX5, DMKN, DNAH3, DNAJA1, DNAJB1, DNAJB5, DNASE1L3, DNPEP, DOC2B, DOP1B, DPP4, DPYD, DRAP1, DSC1, DSC2, DSG1, DSG3, DSP, DTX3L, DUOX1, DUOX2, DUOXA1, DUOXA2, DUSP1,
DUSP10, DUSP16, DUSP4, DUSP5, DUSP8, DYNLT1, EBF4, EDN1, EDNRA, EFNA3, EGLN3, EGR1, EGR3, EHBP1L1, EIF2AK2, EIF4E3, ELF3, ELF5, ELFN2, ELOVL7, EMP2, ENKUR, EPHA4, EPHA5, EPHB3,
EPHX3, EPPK1, EPS8L1, EPSTI1, ERG, ERP27, ESR1, ETS2, ETV3, EVA1B, EVI5L, EVPL, FAM110A, FAM110C, FAM117B, FAM124A, FAM167B, FAM222A, FAM25A, FAM25C, FAM25G, FAM3D, FAM78B, FAM81B, FAP,
FBLN2, FBLN5, FBXL5, FBXO39, FBXO46, FBXO6, FCGR2A, FEM1B, FEM1C, FER1L6, FERMT1, FGD2, FGD3, FGF11, FGF13, FLNB, FLT1, FLT3LG, FMNL2, FOLR1, FOS, FOSB, FOSL1, FOSL2, FOXN1,
FOXN2, FOXO4, FOXQ1, FREM1, FRMD8, FRMD8P1, FRMPD4, FSTL3, FUT2, FUT2BP, FXYD3, FYB1, FYTTD1, GAA, GABARAPL1, GABARAPL3, GADD45A, GADD45B, GANC, GARIN1A, GAS1, GAS7, GBP1, GBP2, GBP3,
GBP4, GBP5, GBP7, GCH1, GCKR, GCNT3, GCOM1, GDPD3, GDPGP1, GGT6, GJB3, GJB4, GJB6, GJD3, GLIS3, GLTP, GNA15, GNAT1, GOLGA7B, GP6, GPC3, GPC6, GPNMB, GPR143, GPR157,
GPR15LG, GPR37, GPR68, GPR75, GPR83, GPRC5A, GPT2, GRAMD1C, GRAMD2B, GRB7, GRHL1, GRHL3, GRIK1, GRIP2, GSAP, GSDMA, GSDMC, GSDMD, GSTK1, GTPBP1, GUCA1B, GUCD1, GUCY1A1, GUCY1B1, GUK1,
HAPLN3, HAS3, HBEGF, HCAR2, HCAR3, HDAC4, HDAC9, HELB, HELZ2, HERC6, HES1, HEXD, HFE, HFM1, HK2, HLA-DMA, HLA-DMB, HLA-DOA, HLA-DOB, HLA-DQA1, HLA-DQA2, HLA-DQB1, HLA-DQB2, HLA-DRA, HLA-DRB1,
HLA-DRB3, HLA-DRB4, HLA-DRB5, HMGCLL1, HNF4G, HOPX, HOXA1, HPGD, HRH1, HSD17B2, HSD3B7, HSH2D, HSPB1, HSPB8, HSPH1, ICAM1, ID1, ID2, IDO1, IER2, IER5, IFFO2, IFI27, IFI27L1, IFI27L2,
IFI30, IFI35, IFI44, IFI44L, IFIH1, IFIT1, IFIT1B, IFIT2, IFIT3, IFITM1, IFITM10, IFITM2, IFITM3, IGFBP5, IGFL2, IGFL3, IGFL4, IGFLR1, IGFN1, IGSF11, IGSF8, IKZF2, IKZF3, IL10RA, IL12RB2,
IL13RA2, IL15, IL15RA, IL16, IL18BP, IL18R1, IL18RAP, IL1R2, IL1RN, IL22RA1, IL23R, IL31RA, IL33, IL33R, IL36G, IL36RN, IL6, IL7, IL7R, ILDR1, INHBB, INO80B, INPP1, INSC, INSL6,
IRAG1, IRAK2, IRF1, IRF2, IRF2BP2, IRF5, IRF6, IRF7, IRF9, ISG20, ITGB7, ITIH4, ITPKC, ITPRIP, IVL, JAK2, JARID2, JDP2, JUN, JUNB, JUND, KALRN, KARS1, KAZN, KBTBD8,
KCND3, KCNQ3, KCTD11, KCTD5, KDM7A, KDR, KIF12, KIF13A, KIF13B, KLF10, KLF11, KLF13, KLF2, KLF3, KLF4, KLF5, KLF6, KLF9, KLHL21, KLHL29, KLK10, KLK11, KLK12, KLK13, KLK6,
KLK7, KLK8, KPRP, KRT1, KRT10, KRT13, KRT14, KRT16, KRT17, KRT23, KRT24, KRT33A, KRT39, KRT4, KRT6A, KRT6B, KRT6C, KRT78, KRT9, KRTDAP, KSR1, L3MBTL4, LACTB, LAMP3, LAP3,
LATS2, LAX1, LBH, LCE1B, LCE1C, LCE1E, LCE3A, LCE3B, LCE3C, LCE3D, LCE3E, LCN2, LDHAL6A, LDHAL6B, LGALS3BP, LGALS7, LGALS7B, LGALS9, LGALS9B, LGALS9C, LGI3, LGMN, LIMD1, LIMK1, LINS1,
LIPH, LMO2, LMO7, LPAR6, LRAT, LRATD1, LRATD2, LRCH2, LRP2, LSAMP, LTBP1, LVRN, LY6D, LY6E, LY6G6C, LY75, LY75-CD302, LYG1, LYN, LYPD3, LYPD5, LYPD6B, LZTS1, LZTS3, MAB21L3,
MAB21L4, MAF, MAFB, MAFF, MAFK, MAL, MAL2, MAN1A1, MAP2, MAP3K8, MAP7D1, MAPK13, MAPK8IP2, MARCKSL1, MAST3, MAST4, MBP, MCL1, MCUB, MDFIC, MDGA1, MEDAG, MEI1, MERTK, METRNL,
MIA2, MICALL1, MIDN, MINDY1, MLIP, MLKL, MMAA, MMP1, MMP10, MMP12, MMP25, MMP3, MNDA, MNMIP1, MNT, MOB3C, MORC3, MOV10, MPHOSPH6, MPP7, MR1, MRAS, MSMB, MSRB1, MTHFR,
MTUS2, MUC1, MUC15, MUC16, MUC20, MUC21, MUC4, MVP, MX1, MX2, MXD1, MXD3, MYD88, MYH14, MYL9, MYO1E, MYO5B, MYO9B, MYOM3, MYZAP, N4BP1, NAGS, NAMPT, NCALD, NCAPH2,
NCCRP1, NCF4, NCOA7, NDRG1, NDRG2, NEBL, NECTIN4, NEK7, NELL2, NET1, NFASC, NFATC2, NFIL3, NFKBIA, NGEF, NIBAN2, NINJ1, NIPAL4, NKD1, NLRC5, NLRP3, NMI, NNMT, NOCT, NOD2,
NOS2, NOTCH3, NOXA1, NPAS2, NPAS3, NPNT, NR1D1, NR1H2, NR3C1, NR4A1, NR4A2, NRARP, NRBF2, NREP, NRIP1, NRK, NT5C2, NTN1, NTRK1, NUB1, NUDCD1, NUMBL, NUPR1, NWD2, NYAP2,
OAF, OAS1, OAS2, OAS3, OASL, OCLN, ODAD4, OGFR, OLAH, OLFML2A, OPTN, OR2A4, OR2A7, OR52N4, OSR1, OTOGL, OTUD4, OVOL1, OXSR1, P2RX7, P2RY6, PABIR3, PADI1, PAPPA2, PAQR5,
PARD3, PARP10, PARP12, PARP14, PARP3, PARP8, PARP9, PATL2, PCDH1, PCDH17, PCDHB10, PCDHB11, PCDHB12, PCDHB13, PCDHB14, PCDHB15, PCDHB16, PCDHB4, PCDHB5, PCDHB6, PCDHB8, PCDHB9, PCED1A, PCGF5, PCP4L1,
PCYT1A, PDCD1LG2, PDE4D, PDGFRA, PDP1, PDPN, PDZD2, PDZK1IP1, PELI1, PELI2, PERM1, PEX11G, PFKFB3, PGLYRP3, PGLYRP4, PHF11, PHLDB3, PIGA, PIM1, PIM3, PITX1, PKHD1, PKP1, PLA2G3, PLA2G4D,
PLA2G4E, PLA2G4F, PLAC8, PLAUR, PLBD1, PLCH1, PLEKHA2, PLEKHA7, PLEKHB1, PLEKHF1, PLEKHF2, PLEKHG5, PLEKHN1, PLOD2, PLPP4, PLSCR1, PLSCR4, PMAIP1, PMCH, PMCHL1, PMCHL2, PML, PNP, PNRC1, POF1B,
POLR2J, POLR2J2, POLR2J3, POLR2M, POSTN, POU2F3, PPA1, PPARD, PPFIBP2, PPL, PPP1R15A, PPP1R3B, PPP1R3C, PPP2R2C, PPP2R5B, PRAG1, PRDM1, PRELID1, PROCR, PROSER2, PRR15L, PRRG4, PRRT2, PRSS1, PRSS2,
PRSS22, PRSS3, PRSS3P2, PSCA, PSG1, PSG3, PSG4, PSG6, PSG7, PSG8, PSG9, PSMA4, PSMA6, PSMB10, PSMB8, PSMB9, PSME1, PSME2, PTGS2, PTK2B, PTPRE, PTPRH, PTPRR, PXDC1, PXT1,
PYHIN1, RAB11FIP1, RAB11FIP5, RAB24, RAB25, RAB27B, RAB31, RAB44, RAD51AP2, RAET1E, RAET1G, RAET1L, RALA, RALB, RALGPS2, RAP1GAP, RAP2B, RAPH1, RARG, RARRES1, RASL11B, RASSF2, RBCK1, RBM47, RCAN1,
RDH12, REC8, RESF1, RFX5, RGS17, RGS2, RHBDF2, RHCG, RHOB, RHOV, RIGI, RILP, RIPK1, RIPK2, RNASE1, RND1, RND3, RNF112, RNF114, RNF122, RNF144A, RNF144B, RNF149, RNF187, RNF19B,
RNF213, RNF222, RNF39, ROS1, RPTN, RRAD, RRAGC, RRAGD, RREB1, RSAD2, RTKN, RTN4RL1, RTP4, RXFP1, S100A14, S100A16, S100A7, S100A7A, S100A7P3, S100A8, S100A9, SAA1, SAA2, SACK1A, SACK1C,
SACK1E, SACK1G, SAMD4A, SAMD9L, SAMHD1, SBNO2, SBSN, SCARF1, SCEL, SCN9A, SCNN1B, SCNN1G, SDCBP2, SDR9C7, SECTM1, SELENOM, SELPLG, SEMA7A, SEPTIN4, SERPINA3, SERPINB1, SERPINB10, SERPINB11, SERPINB12, SERPINB13,
SERPINB2, SERPINB3, SERPINB4, SERPINB5, SERPINB6, SERPINB8, SERPINB9, SERPINE1, SERPING1, SERTAD1, SFMBT2, SFN, SFRP1, SFTPD, SGK1, SGPP2, SH2D2A, SH3BP2, SH3TC1, SHC4, SHF, SHFL, SHISAL1, SIAH2, SIGLEC10,
SIGLEC11, SIGLEC16, SIK1, SIPA1L2, SLC10A6, SLC12A7, SLC13A5, SLC15A3, SLC17A8, SLC1A2, SLC22A13, SLC22A14, SLC25A25, SLC25A28, SLC25A34, SLC25A45, SLC26A9, SLC27A2, SLC28A3, SLC2A12, SLC2A14, SLC2A3, SLC2A9, SLC31A2, SLC39A2,
SLC51A, SLC5A1, SLC5A10, SLC6A13, SLC6A14, SLC6A2, SLC9B1, SLCO5A1, SLFN12, SLFN12L, SLFN5, SLPI, SLURP1, SMAD6, SMAD7, SMIM3, SMIM5, SMOX, SMPDL3B, SMTNL1, SNRK, SNTA1, SOCS1, SOCS3, SOCS6,
SOD2, SORCS2, SOWAHB, SOWAHC, SOX9, SP100, SP110, SP140, SP140L, SP6, SPATA4, SPHK1, SPINK1, SPINK5, SPINK6, SPINK7, SPOCD1, SPOCK3, SPRR1A, SPRR1B, SPRR2A, SPRR2B, SPRR2D, SPRR2E, SPRR2F,
SPRR2G, SPRR3, SPRR4, SPRY4, SPSB1, SPTLC3, SPTSSB, SQOR, SSPN, SSTR2, ST3GAL1, ST6GALNAC6, STAP2, STARD5, STARD8, STAT1, STAT2, STAT3, STAT5A, STEAP4, STK38L, STK40, STUM, STX11, STX12,
STX19, STX4, SULT1C2, SULT2B1, SUSD6, SYNPO2, SYT7, SYTL5, TACSTD2, TAF4B, TAGAP, TAGLN, TAOK3, TAP1, TAP2, TAPBP, TAPBPL, TBC1D30, TBC1D9, TBKBP1, TBX3, TCAF2, TCAF2C, TCAIM, TCIM,
TDRD7, TEAD4, TEC, TENT4B, TENT5A, TENT5B, TENT5C, TEX29, TFAP2C, TGFB3, TGIF1, TGM1, TGM2, TGM3, TGM5, THEMIS2, THRA, THSD1, TICAM1, TIMP2, TINCR, TINF2, TIPE3, TLCD2, TLDC2,
TLE4, TLN2, TLNRD1, TLR2, TLR3, TLR5, TMC1, TMCC3, TMEM132B, TMEM158, TMEM171, TMEM217, TMEM217B, TMEM255B, TMEM265, TMEM40, TMEM45B, TMEM54, TMEM79, TMEM86A, TMEM95, TMPRSS11A, TMPRSS11B, TMPRSS11F, TMPRSS13,
TMPRSS2, TMPRSS3, TMPRSS4, TMTC1, TNC, TNFAIP1, TNFAIP2, TNFAIP3, TNFAIP8, TNFRSF14, TNFSF10, TNFSF13B, TNFSF8, TNNT1, TNNT2, TNS1, TNS3, TOLLIP, TOM1, TOX3, TP53INP2, TPM4, TRADD, TRAF3IP3, TRAFD1,
TRANK1, TREM1, TRHR, TRIB1, TRIB2, TRIM14, TRIM17, TRIM21, TRIM25, TRIM26, TRIM29, TRIM31, TRIM38, TRIM56, TRIM69, TRPM6, TSC22D2, TTC22, TTC39A, TTC9, TTLL11, TUBA8, TUFT1, TWIST2, TXK,
TYMP, UBA7, UBALD2, UBAP1, UBE2L6, UBQLNL, UGP2, UGT2B10, UGT2B11, UGT2B15, UGT2B17, UGT2B28, UGT2B4, UGT2B7, UHMK1, ULBP1, ULBP2, ULBP3, UNC45B, UPK1B, UPP1, USF1, USP18, USP2, USP41P,
USP43, VAMP8, VGLL3, VPS9D1, VSNL1, WARS1, WDFY4, WDR17, WDR25, WDR45, WFDC5, WSB1, WWC1, XAF1, XPR1, XRN1, YPEL2, YPEL5, ZBP1, ZBTB22, ZBTB7B, ZBTB7C, ZCCHC24, ZEB1, ZFP36,
ZFP36L2, ZFYVE28, ZNF185, ZNF267, ZNF385B, ZNF438, ZNF444, ZNF467, ZNF672, ZNF750, ZNF787, ZNF878, ZNFX1, ZPR1, ZXDA, ZXDB
